Organism: Drosophila melanogaster
Source: Alliance of Genome Resources curated wild-type expression

Genes expressed here (1):
- Tmc (Transmembrane channel-like): (adult stage, in situ reporter) PMID:27478019

Structure: mesothoracic coxa-trochanter joint
The joint between the distal end of the mesothoracic coxa and the proximal end of the trochanter. The fossa (socket) of this joint is part of the coxa. The condyle (ball) is part of trochanter.
Identifier: FBbt:00007663
Synonyms: distal joint of mesothoracic coxa; JTr; proximal joint of mesothoracic trochanter
Parent terms: is a coxa-trochanter joint; part of mesothoracic leg
